AGA codon-amino acid adaptor activity
Drosophila melanogaster, Gene Ontology annotations

A triplet codon-amino acid adaptor activity that recognizes an AGA codon.

Identifier: GO:0033447
Parent terms: is a triplet codon-amino acid adaptor activity
Aspect: molecular function
Evidence codes: ISM sequence model

Genes annotated directly (3):
- tRNA:Arg-TCT-1-1 (transfer RNA:Arginine-TCT 1-1): enables, ISM PMID:26673694
- tRNA:Arg-TCT-2-1 (transfer RNA:Arginine-TCT 2-1): enables, ISM PMID:26673694
- tRNA:Arg-TCT-3-1 (transfer RNA:Arginine-TCT 3-1): enables, ISM PMID:26673694
